Organism: Canis lupus familiaris
Source: Gene Ontology annotations
Aspect: biological process
Evidence codes: IEA electronic annotation

Genes annotated directly: involved in, IEA (8):
- FOXF1 (forkhead box F1)
- GSK3A (glycogen synthase kinase 3 alpha)
- HEY2 (hes related family bHLH transcription factor with YRPW motif 2)
- NOTCH1 (notch receptor 1)
- NPY2R (neuropeptide Y receptor Y2)
- NPY5R (neuropeptide Y receptor Y5)
- SFRP2 (secreted frizzled related protein 2)
- TGFBR2 (transforming growth factor beta receptor 2)

Further genes annotated to more specific terms (4):
- EDNRA (endothelin receptor type A)
- HAND1 (heart and neural crest derivatives expressed 1)
- SMAD4 (SMAD family member 4)
- TBX5 (T-box transcription factor 5)

GO term: cardiac left ventricle morphogenesis
The process in which the left cardiac ventricle is generated and organized.
Identifier: GO:0003214
Parent terms: is a cardiac ventricle morphogenesis
Child terms with annotated genes: cardiac left ventricle formation (2); left ventricular cardiac muscle tissue morphogenesis (2)
